Organism: Xenopus tropicalis
Source: Gene Ontology annotations
Aspect: molecular function
Evidence codes: IBA biological aspect of ancestor

Genes annotated directly (3):
- vps13a (vacuolar protein sorting 13 homolog A): enables, IBA
- vps13d (vacuolar protein sorting 13 homolog D): enables, IBA
- vps13c (vacuolar protein sorting 13 homolog C): enables, IBA

Further genes annotated to more specific terms (11):
- prelid2 (PRELI domain containing 2)
- osbpl9 (oxysterol binding protein like 9)
- prelid3a (PRELI domain containing 3A)
- gltp
- pltp
- cptp
- prelid3b (PRELI domain containing 3B)
- plekha8 (pleckstrin homology domain containing A8)
- pitpnc1
- gltpd2
- prelid1 (PRELI domain containing 1)

GO term: phospholipid transfer activity
Removes a phospholipid from a membrane or a monolayer lipid particle, transports it through the aqueous phase while protected in a hydrophobic pocket, and brings it to an acceptor membrane or lipid particle.
Identifier: GO:0120014
Synonyms: phospholipid carrier activity
Parent terms: is a lipid transfer activity
Child terms with annotated genes: phosphatidylserine transfer activity (1); ceramide 1-phosphate transfer activity (4); phosphatidylethanolamine transfer activity (1); phosphatidic acid transfer activity (6)
